PMID29671355-Compound-69
Homo sapiens, Probes & Drugs

Targets (12):
- HDAC11 (histone deacetylase 11): cellular pActivity 7.3
- HDAC5 (histone deacetylase 5): cellular pActivity 7.3
- HDAC4 (histone deacetylase 4): cellular pActivity 7.3
- HDAC9 (histone deacetylase 9): cellular pActivity 7.3
- HDAC2 (histone deacetylase 2): biochemical pActivity 8.55
- HDAC8 (histone deacetylase 8): cellular pActivity 7.3
- HDAC7 (histone deacetylase 7): cellular pActivity 7.3
- HDAC6 (histone deacetylase 6): biochemical pActivity 6.75
- HDAC3 (histone deacetylase 3): cellular pActivity 7.3
- HDAC10 (histone deacetylase 10): cellular pActivity 7.3
- KCNH2 (potassium voltage-gated channel subfamily H member 2): biochemical pActivity 5.22
- HDAC1 (histone deacetylase 1): biochemical pActivity 8.77
